filopodium membrane
Sus scrofa, Gene Ontology annotations

The portion of the plasma membrane surrounding a filopodium.

Identifier: GO:0031527
Parent terms: is a cell projection membrane; part of filopodium
Aspect: cellular component
Evidence codes: IEA electronic annotation

Genes annotated directly: located in, IEA (12):
- FZD9 (frizzled class receptor 9)
- VASP (vasodilator stimulated phosphoprotein)
- ITGAV (integrin subunit alpha V)
- ARF6 (ADP ribosylation factor 6)
- PALM (paralemmin)
- MYO10 (myosin X)
- PDPN (podoplanin)
- ANTXR1 (ANTXR cell adhesion molecule 1)
- SYNE2 (spectrin repeat containing nuclear envelope protein 2)
- ITGA3 (integrin subunit alpha 3)
- GAP43 (growth associated protein 43)
- ITGB3 (integrin subunit beta 3)
